Organism: Homo sapiens
Source: Enrichr library Rummagene signatures
Set type: gene sets mined from supplementary tables of open-access papers
Resource: https://rummagene.com/

Labelled up (45):
- AMOTL2 (angiomotin like 2)
- ANKRD1 (ankyrin repeat domain 1)
- ARRDC3 (arrestin domain containing 3)
- ATF3 (activating transcription factor 3)
- BHLHE40 (basic helix-loop-helix family member e40)
- CCN1 (cellular communication network factor 1)
- CCNL1 (cyclin L1)
- CLK4 (CDC like kinase 4)
- COL4A2 (collagen type IV alpha 2 chain)
- CSRNP1 (cysteine and serine rich nuclear protein 1)
- DNAJB1 (DnaJ heat shock protein family (Hsp40) member B1)
- DUSP1 (dual specificity phosphatase 1)
- DYNC1H1 (dynein cytoplasmic 1 heavy chain 1)
- ELF3 (E74 like ETS transcription factor 3)
- EPHA2 (EPH receptor A2)
- FASN (fatty acid synthase)
- FLNA (filamin A)
- FLNB (filamin B)
- FLNC (filamin C)
- FN1 (fibronectin 1)
- GADD45B (growth arrest and DNA damage inducible beta)
- GDF15 (growth differentiation factor 15)
- HES1 (hes family bHLH transcription factor 1)
- ID1 (inhibitor of DNA binding 1)
- ID3 (inhibitor of DNA binding 3)
- IP6K3 (inositol hexakisphosphate kinase 3)
- ITPKB (inositol-trisphosphate 3-kinase B)
- JARID2 (jumonji and AT-rich interaction domain containing 2)
- JUN (Jun proto-oncogene, AP-1 transcription factor subunit)
- JUNB (JunB proto-oncogene, AP-1 transcription factor subunit)
- KLF10 (KLF transcription factor 10)
- KLF6 (KLF transcription factor 6)
- LDLR (low density lipoprotein receptor)
- MYH9 (myosin heavy chain 9)
- NEDD9 (neural precursor cell expressed, developmentally down-regulated 9)
- NFKBIZ (NFKB inhibitor zeta)
- NR4A1 (nuclear receptor subfamily 4 group A member 1)
- PFKFB3 (6-phosphofructo-2-kinase/fructose-2,6-biphosphatase 3)
- PLEC (plectin)
- PLK2 (polo like kinase 2)
- RHOB (ras homolog family member B)
- RIMS2 (regulating synaptic membrane exocytosis 2)
- SERPINE1 (serpin family E member 1)
- TIPARP (TCDD inducible poly(ADP-ribose) polymerase)
- TSC22D2 (TSC22 domain family member 2)

Set: PMC9000960-elife-75668-fig11-data1.xlsx-TS Up-External Gene Name
Study: PMC9000960
